Organism: Homo sapiens
Source: Harmonizome dataset GO Biological Process Annotations
Set type: biological process
Association: gene-biological process associations from curated gene annotations
Measurement: association by literature curation

Genes (31):
ADA, ADK, AK2, AK5, AK9, CMPK1, CMPK2, DERA, DGUOK, DTYMK, DUT, GUK1, MBD4, MPG, MUTYH, NT5C, NT5M, NTHL1, NUDT1, NUDT15, NUDT16, NUDT18, OGA, OGG1, PGM2,
SAMHD1, SMUG1, TBPL1, TDG, TYMS, UNG

Set: deoxyribose phosphate metabolic process
The chemical reactions and pathways involving deoxyribose phosphate, the phosphorylated sugar 2-deoxy-erythro-pentose. (Gene Ontology, GO_0019692)
Link: http://amigo.geneontology.org/amigo/term/GO:0019692
